# gastric body carcinoma

Organism: Mus musculus
Source: Alliance of Genome Resources disease annotations
Evidence codes: IEA electronic annotation

Associated genes (1):
- Dnmt3b (DNA methyltransferase 3B): marker via orthology, IEA based on DNMT3B (Hsa)

Identifier: DOID:6705
Synonyms: cancer of body of stomach; carcinoma of body of stomach
Parent terms: is a stomach carcinoma
